Organism: Homo sapiens
Source: CellMarker 2.0
Tissue: Dorsal forebrain
Condition: normal

Marker genes (2):
- SOX2 (SRY-box transcription factor 2): experiment (PMID 35110736)
- EMX1 (empty spiracles homeobox 1): experiment (PMID 35110736)

Cell type: Neural progenitor cell, Dorsal forebrain
Cell Ontology: CL:0011020
Papers: Autism genes converge on asynchronous development of shared neuron classes. Nature 2022 (PMID 35110736)
